Gene set: PMC9892020-41598 2023 28218 MOESM3 ESM.xlsx-Supplementary Table 2-M6 Down
Species: Homo sapiens
Database: Enrichr library Rummagene signatures
Study: PMC9892020
Set type: gene sets mined from supplementary tables of open-access papers
Resource: https://rummagene.com/

Labelled down (119):
- SDHD (succinate dehydrogenase complex subunit D)
- S100A9 (S100 calcium binding protein A9)
- FCGR3A (Fc gamma receptor IIIa)
- RPS14 (ribosomal protein S14)
- PPP3R1 (protein phosphatase 3 regulatory subunit B, alpha)
- RPL7 (ribosomal protein L7)
- RPL3 (ribosomal protein L3)
- PAXX (PAXX non-homologous end joining factor)
- PTPRJ (protein tyrosine phosphatase receptor type J)
- SSR3 (signal sequence receptor subunit 3)
- ENSA (endosulfine alpha)
- PGAM4 (phosphoglycerate mutase family member 4)
- ERF (ETS2 repressor factor)
- ITGB3 (integrin subunit beta 3)
- RPL13A (ribosomal protein L13a)
- RPL31 (ribosomal protein L31)
- FUT7 (fucosyltransferase 7)
- SIT1 (signaling threshold regulating transmembrane adaptor 1)
- PPIB (peptidylprolyl isomerase B)
- MPIG6B (megakaryocyte and platelet inhibitory receptor G6b)
- SELENOF (selenoprotein F)
- PGAM1 (phosphoglycerate mutase 1)
- RPL7A (ribosomal protein L7a)
- CD79A (CD79a molecule)
- SLC35F6 (solute carrier family 35 member F6)
- BAK1 (BCL2 antagonist/killer 1)
- SIGLEC14 (sialic acid binding Ig like lectin 14)
- MARCKS (myristoylated alanine rich protein kinase C substrate)
- RAB3D (RAB3D, member RAS oncogene family)
- HMGN2 (high mobility group nucleosomal binding domain 2)
- PSME1 (proteasome activator subunit 1)
- LDAF1 (lipid droplet assembly factor 1)
- IFITM3 (interferon induced transmembrane protein 3)
- TMEM160 (transmembrane protein 160)
- ERP29 (endoplasmic reticulum protein 29)
- SMU1 (SMU1 DNA replication regulator and spliceosomal factor)
- UBE2S (ubiquitin conjugating enzyme E2 S)
- SH3BGRL2 (SH3 domain binding glutamate rich protein like 2)
- RPL34 (ribosomal protein L34)
- IL2RG (interleukin 2 receptor subunit gamma)
- SNRNP40 (small nuclear ribonucleoprotein U5 subunit 40)
- MTPN (myotrophin)
- IFITM1 (interferon induced transmembrane protein 1)
- FOXK1 (forkhead box K1)
- HLA-DQB1 (major histocompatibility complex, class II, DQ beta 1)
- LYZ (lysozyme)
- CCND2 (cyclin D2)
- RAB5C (RAB5C, member RAS oncogene family)
- BST2 (bone marrow stromal cell antigen 2)
- IKZF3 (IKAROS family zinc finger 3)
- PGK1 (phosphoglycerate kinase 1)
- STRADB (STE20 related adaptor beta)
- PTPA (protein phosphatase 2 phosphatase activator)
- RPS3A (ribosomal protein S3A)
- RPL18 (ribosomal protein L18)
- HSPA8 (heat shock protein family A (Hsp70) member 8)
- ERH (ERH mRNA splicing and mitosis factor)
- UBC (ubiquitin C)
- RPS20 (ribosomal protein S20)
- ADIPOR1 (adiponectin receptor 1)
- TOMM22 (translocase of outer mitochondrial membrane 22)
- CCNI (cyclin I)
- RPL27 (ribosomal protein L27)
- RPS12 (ribosomal protein S12)
- RPS23 (ribosomal protein S23)
- PCBP1 (poly(rC) binding protein 1)
- UBB (ubiquitin B)
- CLIC1 (CLIC family member 1)
- EIF5AL1 (eukaryotic translation initiation factor 5A like 1)
- HLA-DRB5 (major histocompatibility complex, class II, DR beta 5)
- RPLP0 (ribosomal protein lateral stalk subunit P0)
- GZMM (granzyme M)
- HLA-DRB4 (major histocompatibility complex, class II, DR beta 4)
- DPYSL2 (dihydropyrimidinase like 2)
- EIF5A (eukaryotic translation initiation factor 5A)
- CCNG1 (cyclin G1)
- CDC42SE1 (CDC42 small effector 1)
- IFNGR1 (interferon gamma receptor 1)
- RPL30 (ribosomal protein L30)
- RPS27 (ribosomal protein S27)
- S100A4 (S100 calcium binding protein A4)
- ARF3 (ARF GTPase 3)
- MYL12B (myosin light chain 12B)
- RPL18A (ribosomal protein L18a)
- HLA-DRB1 (major histocompatibility complex, class II, DR beta 1)
- AIF1 (allograft inflammatory factor 1)
- RPLP1 (ribosomal protein lateral stalk subunit P1)
- HINT1 (histidine triad nucleotide binding protein 1)
- SIGLEC5 (sialic acid binding Ig like lectin 5)
- SFT2D2 (SFT2 domain containing 2)
- RPS18 (ribosomal protein S18)
- ALKBH5 (alkB homolog 5, RNA demethylase)
- BAX (BCL2 associated X, apoptosis regulator)
- PFDN6 (prefoldin subunit 6)
- CD52 (CD52 molecule)
- CCDC85B (coiled-coil domain containing 85B)
- FCGR3B (Fc gamma receptor IIIb)
- ATP5MC3 (ATP synthase membrane subunit c locus 3)
- CALR (calreticulin)
- S100A8 (S100 calcium binding protein A8)
- ATP6V0E1 (ATPase H+ transporting V0 subunit e1)
- HLA-DRB3 (major histocompatibility complex, class II, DR beta 3)
- POU2AF1 (POU class 2 homeobox associating factor 1)
- RPLP0P6 (ribosomal protein lateral stalk subunit P0 pseudogene 6)
- TAGLN2 (transgelin 2)
- PSMB8 (proteasome 20S subunit beta 8)
- HLA-DQB2 (major histocompatibility complex, class II, DQ beta 2)
- MYL12A (myosin light chain 12A)
- CCT4 (chaperonin containing TCP1 subunit 4)
- FKBP1A (FKBP prolyl isomerase 1A)
- VASP (vasodilator stimulated phosphoprotein)
- DBI (diazepam binding inhibitor, acyl-CoA binding protein)
- TMSB4X (thymosin beta 4 X-linked)
- LGALS1 (galectin 1)
- PDIA3 (protein disulfide isomerase family A member 3)
- FKBP1C (FKBP prolyl isomerase family member 1C)
- APH1A (aph-1A gamma-secretase subunit)
- RAB5IF (RAB5 interacting factor)
- ATP6V1B2 (ATPase H+ transporting V1 subunit B2)
